TMPRSS6 (Homo sapiens): relations recorded in curated interaction databases

TMPRSS6 interacts with ATN1 (IntAct) [PMID 32814053]; CFTR (IntAct) [PMID 35156780]; CRYAA (IntAct) [PMID 32814053]; DYNC1H1 (IntAct) [PMID 32814053]; HJV (IntAct) [PMID 18976966, 19357398, 20704562]; HNRNPL (BioGRID) [PMID 28611215]; KLK6 (IntAct) [PMID 32814053]; TEPSIN (IntAct) [PMID 32073997].